Transcription factor: ZNF546 (zinc finger protein 546)
Species: Homo sapiens
Database: ChEA3 tissue library, muscle
Content: genes co-expressed with the factor in samples of this tissue

Co-expressed genes (300):
ZBTB25, ZNF280D, GABPB2, RP11-9J18.1, ZNF527, ZNF383, SHPRH, RPS6KA5, DPH6, AP3B2, ZNF506, BCLAF3, MLANA, MTO1, ABCC9, TCF23, ZNF891, LRIG2, FMO5, ZFP14, RP11-1023L17.1, ZNF44, DLEU1, RP11-386I23.1, ZNF264,
SLC25A16, GPLD1, ZNF791, HYKK, RP11-111M22.2, AKR1B15, LINS1, MAPKAPK5, ZNF674, BCAS3, ZNF814, FBXL20, SLC60A2, PIAS2, ICE2, ZC3H12D, CATSPER2, INPP5B, RP11-551L14.4, KANSL1L, SCAI, ZNF780A, ZNF347, GPALPP1, AL354822.1,
TMC2, AGO3, SNX29P2, SLC35E3, AC000367.1, ZNF793, ERVW-1, ZNF493, CASP10, N4BP2L2, ZNF440, RP11-15J10.8, MBD5, RP11-226E21.4, TPRXL, WDR7, GPR155, ZNF774, TMEM236, ZNF445, ZBTB37, MDM4, MTPAP, LRCH3, RP11-124L9.2,
ARL17B, CARF, LRRC57, CTD-2026D20.3, ZNF283, ZNF844, TIGD1, PDE6A, ANKLE1, PTH2R, HINFP, SSTR2, ZNF717, ZNF562, NCMAP, RP11-307A17.2, TAF8, ZNF26, SLC14A2, ZNF429, SMAD2, RP11-568K15.1, ZNF780B, MPV17L, THAP6,
IKZF3, CCL22, PUS10, FAM47E, DGKG, ZNF250, ZNF549, POU5F2, PEX26, TPH2, CATSPERG, ZC3H6, CTD-2554C21.2, HCAR1, PXMP4, ZNF37A, PLEKHD1, GRM6, TMEM192, AC024560.3, CCDC144BP, RP1-76C18.1, EPC1, CAPS2, CCDC30,
ZNF225, XPNPEP3, NOPCHAP1, KLF8, C4BPB, RP11-58E21.1, GFI1B, ZNF529, SLC27A5, PPP5D1P, ZNF426, C2orf81, GLB1L3, MCF2L2, RP11-454F8.2, RPAP2, NFX1, TTC7B, YWHAQP5, KCNB1, ACOT11, P2RX5-TAX1BP3, ZNF568, ANGEL2, KIAA0825,
HYCC2, MYO15A, HOOK3, BCL2L14, CFLAR, CMSS1, CSPG4P12, C12orf76, OLA1P3, RP11-169L17.3, ANKAR, ZNF431, GOLGA8R, RP11-484L7.2, BAZ2B, ICA1L, SNX13, UPB1, GOLGA2P5, TMEM106B, SLC52A1, FAM221A, MIGA1, ABRAXAS1, ZNF605,
ZNF483, ZNF585A, CA5A, OR7D2, PDE12, ANKUB1, RP11-124L9.1, RP11-455G16.1, PSMG4, ADAM32, C2orf92, CTCFL, RP1L1, ZNF70, TMEM116, YIPF4, TYW5, SPN, NEDD4, VPS13B, CCDC171, TTC34, UBN2, KIR3DX1, SPATA6L,
PCDHGA8, SSBP2, ZNF713, USP8, C12orf60, AC008072.1, METTL8, CHST12, ATP9B, GK5, NOL9, METTL2B, RALGAPA1, FBXO15, CCDC66, RP11-453N18.1, ZNF573, GPATCH2L, ARIH1, CEACAM22P, EFCAB3, WDR93, ALPK1, PCDHGA6, INO80C,
LCLAT1, SZT2, HERC2P9, ANXA13, CLN5, CHP2, RP11-646I6.3, PKD1L2, RNF125, CCDC125, ZNF382, MSANTD1, MACROD2, ZNF233, PRDM5, FAM228B, RBM28, HELB, LRRTM4, BX004987.1, SLFN12L, SGK3, TEX9, CAPS, KLHL6,
SIGLEC8, RDH16, HLA-L, USP15, ZNF557, NHLRC2, FYB2, WHAMMP2, CA5B, PDZD7, SFXN2, ZNF471, PGBD2, ZNF571, POC1B, DDX50P1, ZNF470, ZNF101, CYB5R5, ACTR3B, SH2D3A, TRIM73, ZNF19, CYP3A5, TPK1,
BRWD1, FUT1, EFCAB12, GPR82, RP11-231P20.2, SFXN5, FAM227A, PLPP2, IGFL4, ACSBG1, C5AR2, ATXN3, ZNF782, TSPAN10, TRDMT1, AK9, RASEF, ACSF3, NPFFR1, SCART1, RICTOR, CEP43, FRK, ESR2, ZNF519
